# normal sporulation frequency

Organism: Schizosaccharomyces pombe
Source: PomBase single-locus phenotype annotations

A cell population phenotype in which the frequency of occurrence of ascospore formation is normal (i.e. indistinguishable from wild type).

Genes whose perturbation gives this phenotype (19):
- ras1 (GTPase Ras1): ras1-S40 (amino_acid_mutation, Not assayed or wild type, cell growth assay) PMID:9133664
- hse1 (ESCRT-0 subunit protein HSE1): hse1-S176D (amino_acid_mutation, Not assayed or wild type, microscopy) PMID:17951524; hse1delta (deletion, microscopy) PMID:17951524
- iss10 (protein Iss10): iss10+ (wild_type, Overexpression, cell growth assay) PMID:23980030
- rst2 (DNA-binding transcription factor, glucose starvation sensing, Rst2): rst2-M1 (amino_acid_mutation, Not assayed or wild type, Other) PMID:11739717; rst2-M2 (amino_acid_mutation, Not assayed or wild type, Other) PMID:11739717; rst2-M3 (amino_acid_mutation, Not assayed or wild type, Other) PMID:11739717
- cig1 (G1/S-specific B-type cyclin Cig1): cig1delta (deletion, cell growth assay) PMID:1829983
- chk1 (protein kinase Chk1): chk1delta (deletion, Other) PMID:26201080
- sst4 (ESCRT 0 complex subunit sst4): sst4-S316D (amino_acid_mutation, Not assayed or wild type, microscopy) PMID:17951524; sst4-R193A (amino_acid_mutation, Not assayed or wild type, microscopy) PMID:17951524; sst4delta (deletion, microscopy) PMID:17951524; 2 more
- rec6 (meiotic recombination protein Rec6): rec6delta (deletion, microscopy) PMID:8005432
- cdc2 (cyclin-dependent protein kinase Cdk1/Cdc2): cdc2-N22 (amino_acid_mutation, Not assayed or wild type, cell growth assay) PMID:6581157
- isp3 (protein isp3): isp3delta (deletion, microscopy) PMID:24623719
- rif1 (telomere length regulator Rif1): rif1delta (deletion, Other) PMID:26201080
- rec12 (DNA topoisomerase type II (DSB-forming) Rec12/Spo11): rec12delta (deletion, microscopy) PMID:8005432
- mrc1 (claspin): mrc1-3A (amino_acid_mutation, Not assayed or wild type, Other) PMID:26201080
- pmd1 (leptomycin transmembrane transporter Pmd1): pmd1delta (deletion, microscopy) PMID:8104396
- mat2-Pi (silenced P-specific polypeptide Pi): mat2-Pidelta (deletion, microscopy) PMID:30089908
- mei2 (RNA-binding protein Mei2): mei2-NES-NLS (fusion_or_chimera, Not assayed or wild type, microscopy) PMID:41298081
- rad3 (ATR checkpoint kinase Rad3): rad3delta (deletion, Other) PMID:26201080
- esc1 (transcription factor Esc1): esc1delta (deletion, microscopy) PMID:8381348
- cds1 (replication checkpoint kinase cds1): cds1delta (deletion, Other) PMID:26201080

Identifier: FYPO:0002052
Synonyms: normal ascospore formation frequency; normal sporulation occurrence
Parent terms: is a cell population phenotype; is a normal phenotype
